Brain_Krasnoselsky05_61genes
Homo sapiens, GeneSigDB

Table 3. Genes identified with the GO analysis that are associated with the cell cycle (GO:0007049) and upregulated in ST4 NBMYCN-NA tumors a Compared to ST1 NBMYCN-NA

Tissue: Brain
Study organism: Human
Platform: Custom cDNA Array
Source paper: PMID 15592497, Table31

Genes (48):
CDCA2 ZNF367 SLC25A14 MTX1 PLK1 RMI2 TK1 EIF2B5 BLM MEN1 CDCA7 NEK2 AOC1 RECQL4 DDB1 DHFR ODC1 POLE2 HMGB3 POLQ ESPL1 CXCL14 AURKA JUNB HP1BP3
ATP5PD C19orf48P BIRC5 CKS2 H3C10 SAE1 PLK4 RFC3 CDT1 CDCA5 ASF1B EXO1 CDH4 E2F1 HSPB7 UBE2S MCM5 SPOUT1 BRIP1 CDCA8 CDCA4 RRP1 MCM3
